hsa-miR-197
Homo sapiens, Harmonizome dataset TargetScan Predicted Nonconserved microRNA Targets

Link: http://www.targetscan.org/cgi-bin/targetscan/vert_70/targetscan.cgi?mirg=hsa-miR-197
Set type: microRNA
Association: target gene-microRNA associations predicted using nonconserved miRNA seed sequences
Measurement: association by computational motif search

Genes (504):
ZNF345, SEPTIN11, IFNA17, FREM1, RAD51B, CBL, PGPEP1, DNAJB3P, ZNF20, HEATR5B, ZNF181, DNAH5, MEIOB, SERPINB9, LYSMD3, TMEM186, ZNF75D, IL1RAP, NAP1L4, IFNA4, TSEN2, IL22RA1, KRABD5, METTL9, SDR42E1,
TMEM87A, GCG, MMRN1, KLHL28, ADAMTS18, WDR5B, NDUFV3, CD53, SVOP, TNFRSF21, ARHGEF12, HCRTR1, ABHD2, FGF12, ADO, TRPM3, CEP63, NYAP2, STK17A, PTPN9, DNAJC25, TAOK1, SLC30A9, INPP5A, ISM1,
PPP1R13B, KRR1, PABIR2, TFR2, PLCD4, TRIT1, SYK, FAM234B, ABHD17C, PEX11G, PLA2G4C, CILK1, DIP2A, ANKRD16, SS18, WDR33, EYA1, DKC1, C6orf47, GPLD1, SESTD1, C12orf43, ARPIN, ABCC3, HCAR1,
RAB17, TAF1D, RAD54B, KCND2, CX3CR1, DOCK9, HSPA12A, SLC31A1, RGR, ATG9A, EMC1, PHACTR2, RNF144A, MCMDC2, FIGNL2, PGBD5, MBOAT2, ZG16, MECR, FAM153B, CHST6, CCNJL, HPSE, ITIH5, ZNF816-ZNF321P,
RAD51, MT3, ABCA7, CCDC88A, ANKRD22, BEND3, MDH1B, SEPTIN10, NTSR1, PIN4, ERI1, JAK2, CORO1C, GIT2, UQCC3, CAPZA2, ZNF407, ZNF614, OARD1, ACVR1, FAM220A, ALMS1, TXNDC12, ACTR8, DLST,
SERPINB11, ARL6IP1, SANBR, KCNA1, FOXK2, THEMIS2, FRMD1, ZNF865, ASB6, MARVELD1, CCDC68, GIPC3, OVCA2, TDRKH, COMMD2, IFNAR1, FGF9, ATP5PB, NT5C1B, SLC67A2, ZC2HC1A, ESRRB, PLEKHA8, DPH1, RALGPS1,
BTNL9, LYRM9, SNX22, LYNX1, ANGPT1, MTTP, CD109, PLEKHA5, NEK8, CENPU, TUSC2, MPZL1, OXTR, FRZB, MARVELD3, PKP1, AGPAT3, BRMS1L, TTLL2, SAMD9, NHERF4, ZNF268, RBP1, DNASE1L1, FCHSD1,
PDPN, SERTAD4, C8orf34, PDGFC, OLA1, CYB561A3, NODAL, BLTP3B, ARHGAP18, PRKCB, UBL4B, TMED5, ZNF599, TBC1D12, PEDS1, GSDME, SRSF7, EBF1, OTOF, DYRK1A, BTBD9, RELCH, CPM, GOLGB1, ZNF302,
BCL2L14, SYT15, CPLX4, TAF5L, DAAM2, ITGB8, TRIM31, CCER1, LEMD3, NID1, EDC3, ASXL1, COMMD6, ATOH8, ATP5MC3, KCNQ1, CDH17, RNASEH2B, MIGA2, SLC22A5, POLR2E, UGT2A3, SCLY, CNST, SLC20A2,
SEC22A, ENPP1, ZRANB1, SOX11, FAABTP, PTPN2, MAP4K4, CLEC17A, PNLIP, AFAP1L2, ACKR4, SNX18, MFSD12, NT5C2, KLRC2, PANK1, SLC16A12, KLRC1, MTX3, AKAP5, RASAL2, STXBP6, SUMO1, ABCC12, NUBPL,
DCBLD2, EEF2, GABRA5, ZNF594, GPR85, PLLP, RILPL2, CTSK, PGGT1B, PPIP5K1, ZNF562, RIMS1, ANTXR1, HOXD8, ANP32E, ZNF264, ENDOG, BMP2K, COL22A1, MEAF6, CKS1B, MYLK4, TRIM25, CDY1B, TMEM245,
CD101, SCIMP, CALD1, FAM227A, MIP, PCDHGA7, LETM1, CYB561, SLC16A14, ZNF12, MGST3, NEK9, SULF1, KLF10, KCNJ1, NSUN4, XPC, ZNF827, TTC31, FBXL5, KCNK10, NRIP2, BCAT1, FAM228A, NUP35,
C14orf39, DIO2, ZNF460, NAA40, CDY1, VWA2, P3H2, VGLL2, MAPK1IP1L, ARMC7, ST13, ZNF208, FBXO40, ZNF229, KNG1, ZNF678, THAP3, SLC17A1, USO1, MYO5B, MAPK10, PHIP, EAF1, CYP21A2, CHST2,
FNDC5, SPDYA, YME1L1, MUC4, TTC7A, LAMTOR3, TMEM236, UBE3A, DOCK8-AS1, TMEM178B, PPP1R17, FYCO1, RUSC1, OCRL, SLC2A5, CES2, GOT2, CCR5, EXOSC1, RXRB, PLXNB1, RALB, KPTN, UNC13B, SPIDR,
FYRD1, SENP2, SLC49A4, GRM6, PBX1, FBXO22, EPHX2, BEND7, GAB3, ZDHHC3, PAX3, ARHGAP23, CHIT1, RGPD3, PADI2, ZIK1, FAM110B, SLC39A10, PLPP6, ZFAND5, ARHGEF28, DCAF8, HOXA7, SCN7A, LINC02872,
RUBCN, CCT6A, CDK5RAP3, EYA3, HS3ST5, TREM1, ZNF69, AGMAT, NEK6, DNM1, RRM2, GPM6B, DUT, CCDC117, EVC2, H2AZ2, DHTKD1, UQCC6, PDK3, NRL, IER3IP1, MED31, C21orf58, CEP55, PPP1R12B,
CTDSP1, INA, SLC47A2, RPAP2, RANBP6, WDR41, BCL2L10, CEP135, RBM10, RCAN1, IGFBP1, EDNRA, ZNF35, ZNF300, MED13L, PEX13, ALDH9A1, VPS50, AGPAT4, HGSNAT, TRIM51, GRIN1, PSMD5, NEK5, NEUROD4,
RNF187, KLHL8, TBXT, FLCN, FCRL6, FXYD3, PLEKHM3, TMEM170A, ARHGAP33, CEMIP, SPRING1, DGKI, RMDN1, FGFR1OP2, KRI1, YPEL5, ARHGAP21, AKAP17A, XPNPEP2, ELF5, LINC03122, EVC, ZBTB5, DUSP16, TRDMT1,
ZNF675, TRIM35, ARL5A, SLC7A8, MC1R, PAIP2B, ZNF626, VPS37B, LRIT3, DCLK1, HBS1L, ZNF714, IL17D, CHCHD7, TRIM9, TCAIM, PDE4DIP, DIP2C, SMPD4, TSPAN14, FPGT-TNNI3K, SMURF1, SYN2, CARINH, DDX60L,
NKX2-4, MAP2K1, ZZZ3, E2F1, SULT4A1, RCSD1, DCUN1D5, THAP12, MIMS1, ADAMTS5, KIAA0825, PRKCD, SLC39A8, TNNI3K, PDE7A, CYP3A5, RTL8B, KLKB1, TGFBR2, C21orf91, XPO4, RNLS, ARHGAP19, TDRD6, CDS1,
SUSD4, SLC12A7, DCAF11, ARMCX5
